Organism: Mus musculus
Source: miEAA, miRPathDB GO Molecular function mature

microRNAs (2):
mmu-miR-133b-3p, mmu-miR-31-5p

microRNA set: hydrolase activity acting on glycosyl bonds
